GO term: glucose mediated signaling pathway
Species: Sus scrofa
Database: Gene Ontology annotations
Description: The process in which a change in the level of mono- and disaccharide glucose trigger the expression of genes controlling metabolic and developmental processes.
Identifier: GO:0010255
Synonyms: glucose mediated signalling
Parent terms: is a hexose mediated signaling; part of cellular response to glucose stimulus
Aspect: biological process
Evidence codes: IEA electronic annotation

Genes annotated directly: involved in, IEA (4):
- MLXIPL (MLX interacting protein like)
- AGER (advanced glycosylation end-product specific receptor)
- USF2 (upstream transcription factor 2, c-fos interacting)
- USF1 (upstream transcription factor 1)
